Organism: Rattus norvegicus
Source: Rat Genome Database disease ontology annotations
Evidence codes: ISO sequence orthology

Genes annotated directly (1):
- Kiss1r (KISS1 receptor): ISO from OMIM; ISO from ClinVar PMID:14573733

Disease: central precocious puberty 1
A central precocious puberty that has material basis in heterozygous mutation in the KISS1R gene on chromosome 19p13.
Identifier: DOID:0112310
Synonyms: CPPB1
Parent terms: is a autosomal dominant disease; is a central precocious puberty
